Organism: Homo sapiens
Source: Harmonizome dataset GeneSigDB Published Gene Signatures
Set type: PubMedID
Association: gene-PubMedID associations by PubMedID of publication reporting gene signature
Measurement: association by data aggregation

Genes (7):
CCNC CD200 CTSW EPO IFNGR1 LAT SUMO1

Gene set: 15517866-Table6
Study: PMID:15517866
Link: http://genesigdb.org/genesigdb/signaturedetail.jsp?signatureId=15517866-Table6
